# phenylpyruvate tautomerase activity

Organism: Caenorhabditis elegans
Source: Gene Ontology annotations
Aspect: molecular function
Evidence codes: IBA biological aspect of ancestor; IEA electronic annotation

Catalysis of the reaction: keto-phenylpyruvate = enol-phenylpyruvate.

Genes annotated directly (4):
- mif-4 (Macrophage migration inhibitory factor): enables, IBA
- mif-3 (MIF-like protein mif-3): enables, IBA
- mif-1 (L-dopachrome isomerase): enables, IEA; IBA
- mif-2 (MIF-like protein mif-2): enables, IBA

Identifier: GO:0050178
Synonyms: phenylpyruvate keto--enol tautomerase activity; phenylpyruvate keto-enol-isomerase activity; phenylpyruvic keto--enol isomerase activity
Parent terms: is a intramolecular oxidoreductase activity, interconverting keto- and enol-groups
